# posttranscriptional tethering of RNA polymerase II gene DNA at nuclear periphery (GO:0000973)

Organism: Saccharomyces cerevisiae
Source: YeastEnrichr library GO Biological Process 2018
Set type: genes annotated to a Gene Ontology biological process

Genes (18):
- GLE2 (RNA export factor GLE2)
- LRP1 (Lrp1p)
- MLP2 (Mlp2p)
- NUP100 (FG-nucleoporin NUP100)
- NUP116 (FG-nucleoporin NUP116)
- NUP120 (Nup120p)
- NUP133 (Nup133p)
- NUP145 (nucleocytoplasmic transporter NUP145)
- NUP157 (Nup157p)
- NUP2 (nucleoporin NUP2)
- NUP42 (FG-nucleoporin NUP42)
- NUP60 (FG-nucleoporin NUP60)
- NUP84 (Nup84p)
- RRP6 (exosome nuclease subunit RRP6)
- SAC3 (Sac3p)
- SUS1 (Sus1p)
- THP1 (Thp1p)
- YJR084W (uncharacterized protein)
